glomerular visceral epithelial cell differentiation
Homo sapiens, Harmonizome dataset GO Biological Process Annotations 2015

The process in which a relatively unspecialized cell acquires specialized features of a glomerular visceral epithelial cell. A glomerular visceral epithelial cell is a specialized epithelial cell that contains feet that interdigitate with the feet of other glomerular epithelial cells. (Gene Ontology, GO_0072112)

Link: http://amigo.geneontology.org/amigo/term/GO:0072112
Set type: biological process

Genes (7):
KLF15, FOXC2, CD24, PROM1, WT1, PTPRO, BASP1
